Organism: Xenopus laevis
Source: Alliance of Genome Resources disease annotations
Evidence codes: IEA electronic annotation

Associated genes (1):
- dnah2.L (dynein, axonemal, heavy chain 2 L homeolog): implicated via orthology, IEA based on DNAH2 (Hsa)

Disease: spermatogenic failure 45
A spermatogenic failure characterized by male infertility due to severe teratozoospermia with multiple morphologic abnormalities of the flagella and disruption of the axonemal complex and mitochondrial sheath that has material basis in homozygous or compound heterozygous mutation in the DNAH2 gene on chromosome 17p13.1.
Identifier: DOID:0112163
Synonyms: DNAH2-RELATED CONDITION; SPGF45
Parent terms: is a autosomal recessive disease; is a spermatogenic failure
